# Hypomagnesemia, CTCAE

Organism: Homo sapiens
Source: DisGeNET, all sources
Class: Finding

Score 0.3 or more (1):
- ATP1A1 (ATPase Na+/K+ transporting subunit alpha 1)

Score 0.1 to 0.3 (20):
- FXYD2 (FXYD domain containing ion transport regulator 2)
- CACNA1S (calcium voltage-gated channel subunit alpha1 S)
- CASR (calcium sensing receptor)
- CLCNKB (chloride voltage-gated channel Kb)
- EGF (epidermal growth factor)
- GABRA3 (gamma-aminobutyric acid type A receptor subunit alpha3)
- GNA11 (G protein subunit alpha 11)
- KCNJ10 (potassium inwardly rectifying channel subfamily J member 10)
- SLC12A1 (solute carrier family 12 member 1)
- SLC12A3 (solute carrier family 12 member 3)
- TBCE (tubulin folding cofactor E)
- GCM2 (GCM transcription factor 2)
- CLDN16 (claudin 16)
- FOXP3 (forkhead box P3)
- CNNM2 (cyclin and CBS domain divalent metal cation transport mediator 2)
- SARS2 (seryl-tRNA synthetase 2, mitochondrial)
- PLVAP (plasmalemma vesicle associated protein)
- TRPM6 (transient receptor potential cation channel subfamily M member 6)
- CLDN19 (claudin 19)
- KCNJ18 (potassium inwardly rectifying channel subfamily J member 18)

UMLS: C4552839
